Organism: Homo sapiens
Source: Rat Genome Database disease ontology annotations
Evidence codes: IAGP association of genotype and phenotype; IEP expression pattern; ISO sequence orthology

Genes annotated directly (7):
- HLA-DRB1 (major histocompatibility complex, class II, DR beta 1): susceptibility, IAGP PMID:32567246
- HLA-A (major histocompatibility complex, class I, A): susceptibility, IAGP PMID:32567246
- AGER (advanced glycosylation end-product specific receptor): ISO PMID:23069071 | treatment, ISO PMID:23069071
- ELN (elastin): IEP PMID:8763587
- VCAM1 (vascular cell adhesion molecule 1): IEP PMID:12086338; ISO PMID:23069071
- UCN (urocortin): ISO PMID:19572944
- CRHR1 (corticotropin releasing hormone receptor 1): ISO PMID:19572944

Disease: thromboangiitis obliterans
A non-atherosclerotic, inflammatory thrombotic disease that commonly involves small and medium-sized arteries or veins in the extremities. It is characterized by occlusive THROMBOSIS and FIBROSIS in the vascular wall leading to digital and limb ISCHEMIA and ulcerations. Thromboangiitis obliterans is highly associated with tobacco smoking.
Identifier: DOID:12918
Synonyms: Buerger's disease; Buerger disease; presenile gangrene; thromboangitis obliterans
Parent terms: is a peripheral vascular disease; is a vasculitis; is a Arterial Occlusive Diseases
